leukocyte (part 2 of 3)
Homo sapiens, Harmonizome dataset TISSUES Text-mining Tissue Protein Expression Evidence Scores

Any of the blood cells that are colorless, lack hemoglobin, contain a nucleus, and include the lymphocytes, monocytes, neutrophils, eosinophils, and basophils. (BRENDA Tissue and Enzyme Source Ontology, BTO_0000751)

Set type: tissue
Association: protein-tissue associations from automated text-mining of biomedical literature
Measurement: association by text-mining

Genes, continued:
IFITM2, ERF, KRT7, MEF2C, PGLYRP2, NCKAP1L, MCRIP2, AK6, GAGE1, SHH, CST4, SPPL2A, CASP5, MYCL, DES, SLC30A10, PLA2G5, RETREG1, GPR55, KEAP1, L1CAM, APOBR, RBFOX3, APOA2, IL25,
ORMDL3, ALDH1A1, RNPEP, MEF2D, NDFIP1, PLXNB1, CAMK4, DMPK, CDK7, GPR84, HPD, CUX1, FLT3LG, MARK3, FSHB, PIBF1, FGFBP2, DGCR8, ROCK1P1, HNRNPK, NR1I2, IGHV3-11, STN1, PSMB9, WNT10A,
F2RL3, MLLT10, ARHGAP1, SNX27, MYBL2, ITCH, OGDH, PRSS21, UCN, SRSF2, TRAF3IP2, CHST6, IGFBP2, KRT10, TAFAZZIN, PLD1, SH3GL1, CYP4F2, HTT, TALDO1, FPGS, PPAT, SCGB2A2, TNFRSF10C, GAD1,
POU2F3, MPEG1, USP18, INPP5A, SERPINB3, CHST14, DRD3, DDX21, LY6K, NONO, DLG1, CLCA1, GIP, NAB2, PRG3, FUS, AIMP1, PNMA6A, MTSS1, DPP7, RCC1, PRG2, MAGIX, CEBPG, SRRM2,
CPM, CRBN, UCK2, TARS1, PSIP1, PGLYRP4, SLITRK1, ICA1, STK11, MAP4K2, GAGE12I, RPS6KA5, CXXC5, ADAR, CYB5A, IGHJ3, PIK3R2, NTF3, CHID1, GDF15, PDHX, EFNB1, SHBG, STEAP1, DR1,
CDK8, GDNF, PGRMC1, HNRNPU, BTNL9, PLIN2, TREML2, SUPT5H, STAG2, CPA4, SLC52A3, CSH1, HNRNPD, RPE, RHO, NME3, LAMB2, XAGE1B, KISS1, DTX1, IL24, REV3L, IKZF4, EMC10, BGN,
NUMA1, SPTB, SMARCC1, IGKV3-15, IL10RB, FGFR2, CELA3B, GCLM, B4GALNT1, CDKN1C, LAPTM5, NAIP, TACSTD2, EPHB3, APEX1, LDB3, TDG, INPPL1, CWC15, ECI1, ZNF135, CD109, RAD52, ARAP3, COL3A1,
LMX1B, SDCBP, CBLIF, FNDC3A, SCGB1D1, IFI44L, UNC119, ZFYVE9, FMOD, NANOG, FAU, FAAH, RAP1GDS1, USP36, STK4, FBXO10, TMC6, BRD4, SPRYD3, ITGAV, DEFA6, GNAI2, CSF2RB, UBD, NKX2-3,
KCNJ11, PBK, ELL2, IGLJ2, BRD2, PTBP1, COMT, NT5C2, SORL1, KCNA1, MTRR, FUCA1, UCK1, LRG1, JUP, TPX2, SPA17, STX4, PPP3R1, ST14, APOBEC3H, MATN1, PRKD3, NTF4, BCKDHB,
MRPS7, ROCK2, ZDHHC23, CHKA, AURKA, BPIFC, PARP14, FDPS, ERCC3, FAF1, DPYSL5, TOX4, FKBP10, TMC8, HNRNPL, ADH4, ADORA1, DAND5, S100A6, BCOR, PROC, SHMT2, MAZ, CHPF, PAH,
EFNB2, ELF1, CNPY3, TFAM, RNASE7, ADAM33, CCNA2, SIAH1, EXO1, HHAT, ATAD2, GPX3, FBN1, ANTXR1, NMU, FLCN, ANXA7, IFI27, ZFY, TSC1, BEND3, RASD1, IRAG2, SUCLG1, ATF6,
HM13, IGKC, CHAT, DNASE1L3, PLXNA1, BCL7A, PDE5A, P2RX5, TAC4, MST1, ARG2, NLRP12, TSNAX, BDKRB1, PITX1, PRKAR2B, ERBB3, C1GALT1, BCL2L2, ABL2, MIR222, RER1, SPINK1, EEF2, DEDD,
CRHR1, SEM1, HMGB3, CA8, BTD, PIGG, GLUL, POLR3G, RHOA, PNPLA2, APOBEC3B, HNRNPM, ALOX5AP, CALD1, NEU3, PDIA3, DUSP7, CUL4A, IFNA7, TXNRD1, DLEU1, HNRNPA1, EHF, NKTR, BMAL2,
SUMO4, TAAR8, KCNAB2, HES5, ALDH5A1, VSTM1, KPNA2, IGLV3-19, PZP, RPAP3, LRRC8A, NCK1, TRPC6, CS, MSH3, VHL, EIF2AK2, BLOC1S6, SUPT6H, GPX2, RNH1, NR1H3, ABCC4, PIK3C3, CSNK2A1,
GPR132, NFKBIZ, NPHS2, PTPRK, NRG1, PDE4C, RANBP17, MASP2, CPA3, MMP19, MAP4K5, USF1, BMP6, IGLV2-8, KIF20A, DUSP1, FCRL6, PAPSS1, USB1, CAPN2, RPL7, PIK3R1, NOX5, DGKD, NPTX2,
NKAP, MYO5A, THEMIS, GCNT2, MCM7, NFKBID, PPIC, CRLF1, HSPA14, S100A10, FABP4, LDB1, WASH7P, VAPA, LAX1, SOX2, ETV4, PAXBP1, CTNND1, C1QB, PSMD3, WASHC1, B4GALT1, ARID5B, UBE2H,
FADS2, ICAM4, TNFAIP8, P2RY14, MYL4, SSTR2, NPC2, BBOX1, MAGEC2, RRAS, PDLIM5, TENT4A, THBS2, NLRP2, CLCF1, FUT9, DHX9, CTNNBIP1, CCNG2, HADH, CRISP3, MAGEB2, WASH6P, NME4, TIE1,
ADGRE3, IGHJ4, RAB1A, PSME1, CCT4, MIR31, MTDH, PARVA, CSPG5, PDHA1, MCM2, MALL, CD320, RGS18, NCOR2, IGSF6, PAOX, UGT1A1, ARHGAP32, RBM15, FAT1, LHCGR, RGS5, COMP, NAT1,
HSPB1, LGALS2, NR0B1, SLC71A2, SERP1, FOXJ1, HAUS3, MGAT3, PDGFA, TRGV2, PHF12, OTC, DKK3, HGS, SRPX2, IKBKE, NTN1, MT2A, MAP3K12, HPGD, HLF, IFNK, ERCC4, IL17RE, GRB7,
DSP, MLC1, WNT1, DGKZ, SGK1, TPH1, CD300C, ACO2, PPL, MXD4, RAD23B, NID1, ZNF35, CYP24A1, HAS2, RIPK4, HSF4, CTH, MAN2B1, SET, PPOX, SP110, CST7, ALKBH1, ACTN4,
LPAR2, ELN, VDAC1, PLA2G2D, CH25H, BIRC7, NOL3, SMO, PLXND1, PDS5B, ABHD2, GSTM3, MIR145, JDP2, ARHGEF12, IGKV1-39, CYP21A2, IGLL5, TOMM40, PAX4, STT3A, GART, UGT1A6, PELI1, MVP,
AATF, APEH, GHSR, GALK1, PLAA, NUMB, SHB, VPREB3, NAT9, MRO, IARS1, CNTF, REG3G, ARHGAP18, BBS2, CUL1, UBASH3A, HEXD, YJU2B, TRGV3, ZMPSTE24, MYH6, ADAM15, SLC30A8, LILRA4,
STAB2, ZFAT, CCKBR, IGLJ3, UROD, CXADR, PIKFYVE, EXT1, SLC29A1, TRBV19, GPR35, MYOG, MFRP, TTC7A, FRAT1, CHIA, LDHAL6A, MCM3, PTPN4, FBLIM1, ACE2, FAIM, PEBP1, IL17RD, AK7,
PLXNC1, BRIP1, TPSAB1, PRMT2, HNF1B, POR, RAPGEF3, MLLT3, BCO1, SELENBP1, SLC25A18, PLK2, SLAMF8, C12orf57, GML, ZBTB46, PLIN1, MAOB, KRT84, CD248, FUCA2, LTV1, AGAP3, DUSP10, GUK1,
CAPNS1, IQGAP1, FCAMR, ELAVL3, RSAD2, FCRL2, CBX5, CD99L2, PLS1, RCSD1, GLI1, RANGRF, TRPC7, RGS2, ESM1, RING1, CCN1, RANGAP1, REEP5, IGHV3-74, CHST1, SVIL, TLK1, HMOX2, IGLC3,
ACP1, HSD11B2, CCL28, NMT1, GPAT3, MCOLN1, AKT3, SHC1, RNF34, TIAM1, WDFY2, TKT, TINF2, GLI2, AGFG2, ARL14, HLA-DRB3, GIN1, BOC, MIR93, BAG3, C20orf144, WNT10B, THEM4, LPAL2,
CHN2, SORT1, TRIP10, ADRB1, FSHR, BCL6B, SSX4, MPG, SIRT2, SSX4B, CHRNA1, ZFX, CDX2, SERPINE2, TFE3, PDE1B, IGLV3-9, GATA1, SEPTIN5, LSR, PTBP2, TBATA, AKR1C3, APOC3, INA,
ENPP3, PILRA, OAS2, RPIA, GIT2, KSR1, CXCL17, PDE3B, TSHB, EPS15, NQO1, OPRK1, RAP1B, FGF6, IGHG2, AMPH, AKTIP, CDC37, SOD1, ATMIN, TXNDC9, KDM1A, SOX13, MUC4, DIAPH1,
DRD4, CAMK2G, TRIM24, PROKR2, NME1-NME2, PRKCB, PRKCD, ELOC, KCNA5, FLI1, AKNA, CLCN3, DSC3, SOCS7, GLRX, POLQ, UAP1, SLC30A1, SIGLEC11, PDCD11, AQP1, UBE2S, PTPRA, TACR2, MAP3K11,
APOBEC3C, STX1B, EIF3A, ERAS, ARHGEF7, ADIPOR2, DRD5, GCNT4, SIAE, TRPM2, CDC20, ILF2, NR1H4, MIR10A, UBB, EVI5, GSDMB, FAH, PINX1, TTK, TNFRSF10D, MUC15, CLEC4D, HSPB7, MUSK,
KEL, TRGV7, GIMAP2, SIRPB1, TREML1, NINJ1, CHMP2A, PRP4K, VTCN1, PNMA1, CD300LG, PEPD, KRT17, TRPC1, ANP32B, ZC3HC1, SYVN1, CT45A1, IL1RAP, PRC1, DGAT2L6, NOTO, CYP2C8, NIPBL, SPATA21,
HACE1, TKFC, SRCIN1, PTN, ALPI, DNA2, GNB3, ADAMTS4, TMEM176B, TEK, THRB, OTUB1, DDX6, LPCAT1, GJA4, STK26, UBC, ADIPOR1, TMBIM6, CHEK2, STARD13, KLF6, XRCC2, TRIM22, COTL1,
NCR2, FANCG, FAM20C, ACRV1, AADACL3, OR4F29, ERG, GAN, SRSF5, REXO1L1P, HEBP2, LCN1, PLK4, CELA1, NF2, PARP2, HAPLN1, PLCB2, PABPC4, GAB1, UCP1, OAF, MYCT1, PGAP3, ITFG1,
SLC11A2, CYS1, PCGF2, PPM1D, SSX1, SLC19A1, CLNK, MIA, ZNF77, TRGV8, CSTB, TRRAP, TMPRSS13, CHD7, CPE, SIRT3, AP1M2, ROBO1, IFNA13, AK2, WDR20, MIR214, ABCB6, GFER, PNOC,
RAB27B, EGR4, CNTN3, NACA, PDGFC, AQP3, MYO9B, SECTM1, SFRP2, GATA4, PBX3, PRELID1, STX3, RAB3D, CTF1, HOXC6, PSMB5, DAZ1, NFKBIL1, RAB5A, IGKV3-11, ZFP36L1, ADAMTS3, OCA2, B4GALNT2,
SPAG9, ST3GAL2, LPCAT3, EPHA7, DUSP6, ESD, AGL, MKNK1, PMP22, MAP3K14, LHX3, SLC15A3, WIPF1, SOAT1, AVPR2, ELL, ERBB4, GPBAR1, NLRX1, SYS1, NEU1, METAP2, TMPRSS15, TWIST1, PIGM,
ADAM12, CBFA2T2, NPPB, NTRK1, TST, SLC7A6, SLC4A1, LSS, PUM3, GH2, HUWE1, TRIM13, CAND2, MIR210, MARCO, CLDN3, PYY, DCD, MICOS13, SPEN, RAB12, TOP2B, SH3KBP1, NR5A1, LYG1,
ASAP2, VPS9D1, HNF1A, DAZ2, KLHDC8B, PIN1, SETD1A, NFRKB, AMY2A, MIR22, AMELY, SOX9, FXYD1, SRSF3, LDHAL6B, RAD17, BCL2L10, MT1A, TRBV9, MYO1F, UPF1, TRPM4, SCD, RHEB, HMX1,
MAP3K7CL, PLTP, SFRP4, NUP85, GTPBP6, TSPAN7, HDAC5, IFNW1, VENTX, PMS1, TRPC5, MTHFD1, ZNF79, PEG10, EMD, EEF1AKMT3, CFL1, NECTIN4, SZRD1, NGDN, BTN3A3, LGALS14, POLB, RASSF1, LFNG,
BCAP29, RPS27A, NPC1, DOCK1, SMARCAL1, TPST1, CCNH, STX6, EIF5A, MCM4, TGFA, CAVIN2, PFKFB3, RASSF5, CCNE1, PASD1, VPS11, AMPD2, RFC4, PGLYRP3, PRAM1, ZNF12, RAD23A, SAT1, SUPT20H,
MIPEP, CHST3, C8B, CNTN6, AHI1, ARHGAP24, TOM1, PDCD5, KLF1, CTPS2, PCDHGA12, ANXA8, C19orf48P, NFYA, NUP88, TESC, HBQ1, CHMP5, NOMO1, SLC29A2, HOXB6, GGH, MYEOV, ALAS2, SLC40A1,
CTPS1, IER2, ACP5, FGFR1OP2, RPSA, DOT1L, DACH1, OCSTAMP, EIF3M, ART4, HDAC8, MOGS, EDRF1, CHERP, CPLX2, WEE1, DHX32, DDX51, CCNC, AKAP8, SETD2, MARCKSL1, ZNF43, RHAG, PPP2R5C,
KLF3, HEMGN, SGMS1, GASK1B, CYP26A1, RBL2, CRLF3, BLZF1, PRM3, UBA7, NKX2-5, OSTM1, MTX3, CIAPIN1, ZNF16, ASB2, HOXB7, MOB2, ARHGAP44, KCNH2, HIGD1A, DOK2, CCNA1, BUB1B, NLRP4,
TMEM123, MED10, GPLD1, SLC22A1, CCN3, ZNF266, COLGALT1, CLCN7, LMNB2, WNT16, CES2, SLC28A2, STK38, CPOX, ANKHD1, DAZAP2, CCNE2, FASTK, SRSF7, KDM3B, USHBP1, METTL9, MSRA, DNAJA1, HSF2,
TPCN1, GTF2B, MOB1A, XAF1, RPA2, CDC25B, AVEN, PSMD1, HADHB, POLD1, PTK7, DFFB, SIGLEC15, DDX41, MXI1, RPL38, SUZ12, PTPRO, BCL2L12, MKNK2, PLA2G15, RBL1, XAB2, TUBB, STK38L,
HCFC1, KLHL25, E2F3, VAMP7, EXOC4, PRKCA, HADHA, ATP2A3, CIP2A, BCAM, NUDC, GINS2, PITPNA, TEP1, KMT5B, MACROD1, AHSP, MAFK, CA1, C1orf35, RPS11, SLC35G1, ID4, SREK1, VPS50,
PPP1R15A, ALAS1, THAP1, UPP1, C6orf120, RASA3, TREX2, EDC4, SF3A3, PNO1, HOXB5, ACO1, DAPK2, POLR2F, TFR2, EIF4G1, MAT2A, PBXIP1, RAB21, SLC5A5, HINFP, NOP2, EHMT2, RPS3A, GET1,
ARV1, CLCA4, MOB1B, CENPC, FARS2, ABCB7, TRIB2, SFRP5, LIFR, FUT8, LY6H, COPG1, PBX2, MCM6, ATP6V0D2, SNRPE, TP53I3, PHF8, SP7, CLCA2, CLLU1, GLIPR1, MSRB2, PRMT1, CERS1,
CNOT9, SIT1, MDM4, NUDT3, FBXO6, DNTTIP1, NUP37, ABCA2, DHPS, DEPTOR, SLCO3A1, FARSB, LYNX1, TRIM39, MOB4, CUL2, WT1-AS, ECHDC3, LUC7L3, DTWD2, NAT14, NOL4L, MIRLET7D, GADD45GIP1, NBPF9,
NBPF15, TUBB1, POLD2, GNG12, IPO4, ZSWIM2, ZNF277, PRR5L, SP140, SIGLEC6, SLC48A1, E2F1, PITPNB, ST8SIA6, NCOR1, NUP155, ATRIP, SPR, EIF1AD, BIRC6, TELO2, TMEM175, WIPI2, GBGT1, PSMC2,
TAPT1, NFYB, SLC5A6, CDK5, AUP1, ST6GALNAC4, PI4K2B, EIF2AK1, ZC3H12D, ARAF, PCBP2, CMTM8, PCBP1, SLC39A2, GALNT1, AP3M2, IREB2, FFAR4, H1-2, SEC23B, SIN3A, DIS3L, MMD2, DRG2, KCNN2,
DNAJC28, PSMA5, RPS5, FAM30A, STX10, SMARCAD1, MIX23, POLR2J, NIFK, SERPINB10, ARFIP2, CLK3, SEC62, WDR82, ZNF708, ERMAP, CCDC12, RPL9, KIF11, GALNT11, CYP51A1, CCDC92, MLF1, MYCBP, GDI2,
BRAP, ABCA3, DUX4L4, DUX4L9, STX18, TADA3, ENTPD5, UBE2D3, DEFB105B, AKAP12, CUEDC2, TCERG1, HOXA6, PIM3, RXRA, TFEC, ABCB10, ATP6V1C1, NOC4L, ATRAID, G0S2, ADAM29, TRMU, ZBP1, DYNC1H1,
MAP3K1, PKMYT1, RRM2B, HMBOX1, KDM7A, PLEKHB1, SAV1, PDE7B, SH3BGRL3, DAB2, ZNF18, IPO7, MT4, LIPE, NSUN5P2, PRPS2, ATP6V0A1, SFTPA1, FBXO9, GCAT, RANBP1, PSTPIP2, YAP1, GMPR2, MRPL3,
MTURN, EPRS1, MUS81, BRAF, MIRLET7C, NOX3, GTPBP1, NUDT1, ARFIP1, NUSAP1, UCHL5, ANTXR2, PFKFB2, MCC, EIF4G3, CABS1, PKHD1L1, ZNF257, MIR130B, YEATS4, MYADM, MKRN3, HEXIM2, RAB5C, SNORD84,
DDX18, NFE2L1, DIDO1, TMED5, RABEPK, DIS3, PAFAH2, DUSP14, STRN3, GNAZ, DDIT4, INO80D, KLK15, BPIFB2, U2AF2, BUB1, ESRRA, EIF4EBP2, NQO2, PRAP1, MIR212, CMTM5, MT1B, TNK1, RETREG3,
ARHGAP25, DDX43, ZNF33A, PKNOX1, COQ2, PPP1R10P1, RHOU, LGSN, CCAR1, PSME3, LY6G6E, SLC25A37, PRMT5, KDM8, SOST, CNP, SPIRE1, E2F5, TIGAR, AUTS2, SLC4A3, HOXD3, UBA6, ZNF347, NEIL1,
SLC6A6, CHUK, PDCL2, IER3IP1, RPS6KA1, FEM1A, EPHB4, PFDN2, ITGA8, GPR18, GAS2L1, CENPH, TAB2, PIF1, PLIN3, FNIP1, SSBP2, HSPA6, PTPMT1, RSPH6A, PLEKHA3, IER3, DNAJB4, IBSP, SINHCAF,
RECQL4, E2F6, VIRMA, ZNF256, RPS21, MAP2K2, CLNS1A, CDT1, USP16, KLF11, NAA20, BORA, SLC17A9, RPL23A, ASMTL, KIF5B, VILL, ASB1, RAB20, LCE1C, GALM, SEC31A, THAP11, RHBDD3, HIRA,
RNF43, TP53INP1, NBEA, SETD7, RPP21, SDHAF2, PWP1, MTMR6, TP53I11, OXA1L, SPTLC2, TFDP1, PRKCH, FIZ1, MT1G, SBF1, ZNF207, NELFB, MT1F, CRABP2, ATG9A, IFT70B, CNTLN, STK3, CCNT2,
APBA1, TDH, SLC41A2, H1-0, TBL3, HS6ST3, SLC1A2, DDX39B, TLE4, ZW10, MARCHF3, PIGO, UBE3B, GMPR, ANAPC5, CTDSPL2, C1QTNF1, ATP11A, CSAG3, CSAG2, YWHAQ, GRIN3B, KPNB1, TRIO, CPD,
CHML, GHITM, ZNF83, PALM2AKAP2, PTH1R, TAF12, WSB2, PLD3, IGKV2-30, B3GALNT1, PGAP1, NMS, RPL34, NTHL1, USP37, PRG1, OPRPN, POLR1H, B3GNT5, EMC3, PLEKHO1, FBP1, CES3, MAT2B, RBM33,
TRAPPC11, HOXA4, NEGR1, RHBDD1, LRFN4, SMC4, MIA2, ABHD12, KCNB1, MRPL55, KMO, XPO6, COL5A1, GPC1, MT1X, NME7, MT1H, HBS1L, MTMR1, TET1, ZNF254, AFG1L, RPL35A, PSMG1, RHPN1,
SLC1A3, VRK1, FERRY3, LEO1, B4GALT3, KCTD9, NUBPL, B4GALT2, OGFOD1, PEX3, RGS8, CENPU, PPP2R3C, ZC3H3, GALNT16, FDFT1, ENDOU, TAOK1, ANLN, RFTN1, RSPH4A, MT1E, LRRC3, PITPNC1, SCN4A,
AGO1, RBBP4, SEH1L, QPCT, ZNF287, DFFA, PARP8, NPAT, CACNA2D3, MLXIP, URI1, BUD23, MAPK4, CBX3, CDC50A, GBP2, HAGH, CHORDC1, OSBPL8, HSPH1, PTPRU, PMPCB, TTC5, SFXN3, HIGD2A,
GLMP, COIL, KLRG2, ACOD1, SCN2A, CCNF, STK25, CLEC2L, TAGLN2, RFC5, CYB561A3, ZFP36L2, CPNE7, SLC28A1, SSR1, NMBR, GPER1, MXD1, GTPBP2, KSR2, LY6G5C, MAN2B2, ZG16B, YKT6, TKTL1,
ACVR1B, PHF20L1, RNF217, NFIC, CES5A, CDC6, RIOK3, HELT, ZNF224, FRZB, PHF23, AADAC, CIDEB, TSPAN8, MADD, TOPBP1, INCENP, RGS10, UMPS, TANC1, NFIX, IKBIP, CST9, TPCN2, KCNJ2,
RAB33A, PTBP3, AASDHPPT, FAM120C, RAB40AL, ESPL1, FSD1, NAA11, MARCHF9, CPXM1, NUF2, VLDLR, LHB, MCEMP1, MAPKBP1, DDX12P, NUP54, CD302, GOLIM4, EMP1, LIN52, PPIF, GPX7, RAD18, NKX3-1,
LSM1, P2RX3, LIN37, PIMREG, CEP57, C18orf54, OR1L1, NKAIN2, UBTF, SLC49A4, USP34, MAPK15, PLAAT4, RIDA, PTPRG, ADRA2A, TM9SF2, HOOK3, IER5, SMAD5, CYP27A1, P4HA3, VPS53, TUBBP5, SCO2,
GSTA5, USP11, RBM25, SLC37A2, UQCRH, HBG1, DOCK4, SEPTIN10, DOCK10, LY6G6C, DLX5, SEZ6L2, DMWD, TM9SF4, CD163L1, SNRNP27, AOX1, UPF3B, SPTLC1, PNPT1, STAG3, GALNT2, KNL1, SLC29A3, DCX,
GRWD1, NLRP7, KREMEN1, VPS16, TKTL2, LIN54, DLX4, ATXN2L, CENPT, TMEM53, ATP2B4, SP8, TUBB2A, RPS25, RAB3IP, ARHGAP8, PRM1, UROS, MORC3, WIPI1, PM20D1, TUBGCP2, HAUS6, DEFB106B, TAC3,
IQGAP3, DNAJC2, TUBBP1, CBARP, ALG3, COL21A1, CRB2, PDCD10, CBY1, ZNF8, LINC01565, MAF1, DCTN1, MOAP1, MAD2L1P1, MOBP, NME1, TRIM71, HAAO, PTGES3, PLBD2, EVI2B, ST6GAL2, SMG6, SYCP1,
MIRLET7B, SRM, ZBTB2, HACD3, RNLS, DDX4, INTS12, SNRNP200, MEX3C, TAF13, CBX1, IGSF11, NXF1, DERL2, TBC1D23, DDOST, PCIF1, ZC3H18, TRPC4, GTF2H3, IGLV2-23, HSD3B2, DVL2, MORN1, SCIN,
CHIC2, H3-5, PDGFD, GLRA1, NEU4, CEP85L, GABRB3, FYCO1, THEMIS2, SPINK2, TFAP2A, GLRX3, EPS8L1, SELENOK, RUBCN, OXSR1, ARAP1, BCL2L14, KDM4B, HEXIM1, KPNA6, MBD2, ECH1, ZNF195, TAF1L,
YWHAE, CA4, PCNT, MYBBP1A, MTA3, WWOX, ROM1, COL11A2P1, CIDEA, HES4, CMC4, SUCLA2, ENPP1, ACAA2, TAF11, KRT80, C12orf42, FABP5, CDKL5, IFNA4, FANCF, DUSP8, CCDC6, TM9SF1, MLN,
SLC35G5, MMP16, RFK, UBE2O, ACAA1, ATP11C, NIM1K, DGCR2, ALPK1, LHFPL2, STRBP, SLC75A1, PDPK1, SMARCB1, BEX2, MESD, TFEB, THRA, AFG2A, NAB1, COMMD3, PACSIN2, CTNS, ESYT1, BRWD3,
PRMT8, TLE1, CEP120, SSU72, PIK3C2B, HK3, AKAP1, ABCB9, NCS1, SLC7A13, LEMD2, ISOC1, ASB15, UBL7, STAP1, RAB5B, CDON, CDO1, TRPM6, ADAM7, NME6, FCF1, NSMCE2, CAMKK2, IMPA1,
KDM4A, BEX1, SPON2, SLC25A26, CBFB, OVCA2, QPCTL, MMP28, LYSMD1, HOXA1, PRDX3, IHH, KCNRG, CERT1, CNMD, TP73, RIN3, KLHL12, ZFYVE16, PKN2, MIR4315-2, MIR4315-1, ITFG2, CAP2, BCORL1,
CMTM7, SLC1A5, OLIG2, ANKH, CRB3, ATG2B, UTP3, ZNF146, KMT5C, DTL, MCM5, MEPE, IFT57, EED, SDHB, CNOT4, CTSO, FBXO44, PRIMA1, PHEX, KCNG1, SYCN, TOR2A, COL4A2, STX7,
CCZ1B, CCZ1, AFTPH, RAB32, TRPV5, CARHSP1, STAR, CERS5, TAB3, MAP7, LCN9, TCF7L1, GRM8, CLIC1, PPCDC, DDN, DDX54, SIGLEC16, FOXN3, UBE3C, CDC42SE2, BEST1, FAM168A, FOXL2, LTBP3,
SLC22A6, ATP5F1E, DEFB123, DKK4, ZNF175, CETN1, SIK3, OSBPL3, GMEB2, NOL6, SEMG1, ETV7, MRPS12, IGLJ6, TIMELESS, SLC1A7, PDZD4, MKRN2, MAP3K4, MSX2, ASAH1, NUP210, HECW1, LATS2, SNAPC1,
ARFRP1, RBP2, POFUT2, GTF2F1, MRC2, SUSD6, FGF23, CAP1, UTF1, EIF4E1B, BTN2A2, ARL8A, MTCH1, MUC16, SMC6, ZBTB1, RBM47, CAMSAP3, MAPK8IP3, NCEH1, REC8, ZNF157, RPRM, FAM215A, SCP2,
MRPL37, MRPL58, HJV, PCSK6, DNAJC14, COX7C, CHAF1B, QSOX2, INMT, DLC1, NEUROG3, ZNF382, NUCKS1, RNPS1, EIF2B1, ING1, VPS13A, DDX60L, CAV2, SMN2, MBOAT2, OGA, EPHA3, LCAT, SYT3,
IRAG1, NKRF, GRM2, TRIM16, ERC1, SMPDL3A, GOLGA6B, GOLGA6A, PRPS1, PDP1, P2RY12, WDR48, HMGN2, DEFB114, SNX10, ZNF367, SOX21, VPS35, PPP1R13L, PCSK1, BHLHE40, SLC34A1, IGFBP6, PECR, CSTF2,
RAB40C, NUAK2, POGLUT1, ABCA7, DCLK2, MRPL12, ANXA11, MUM1, ZNF304, GARS1, ZWILCH, MRPL38, CAMSAP1, ARIH1, GNL2, ADAMTS2, GTF3C1, TLE3, APLNR, SLC25A39, ABHD6, FAM167A, PERP, GYG2, KRT40,
ATOX1, SUMO3, MCM9, G3BP1, MAD2L1, RPL23, PCID2, TARBP1, SLC22A9, DPAGT1, CD300E, PYHIN1, TIMM9, DENND1B, QRFPR, FOXD3, ZNF263, NPFFR1, OR51F1, MC3R, SLC22A11, HJURP, SPON1, IBA57, CA7,
FOXB1, HEBP1, UPF2, SLC7A7, UFM1, NFIA, CASKIN1, TWIST2, UTP14A, HS2ST1, HPS1, SUMO2, PRPF6, PRKX, RTF1, RALBP1, LGR5, KPTN, TMX1, AMFR, LIN9, ERV3-1, HS3ST4, GPRC5D, GATA6,
ZSCAN10, RTN4, RASEF, VAT1L, COG5, ADNP, BRF1, HCAR1, LYAR, GRIK4, MIR181C, LGTN, SLC9B2, CIRBP, ATP2B3, HOXB2, ACVR2A, RPS13, MAGEE1, HSD3B1, GBP5, DCAF1, VPS72, PEX2, DDX60,
NAPSA, RTKN2, COLEC12, IGHA1, TSPAN3, HOXB1, UBE2D2, PDE3A, GPR146, OTULINL, ANXA2R, MMP26, TLE2, SLC9A1, GABARAPL2, IGFBP4, DEAF1, SH3GL2, PLOD1, GAS2, GIMAP8, AKAP5, NFIB, CTAGE1, ABCC13,
GPR148, HOXA3, TSR2, MAGEH1, MIR187, CETN2, GRIA4, SKA1, PLAC1, LGR6, CETN3, UHMK1, EIF3G, GABARAPL1, ANAPC16, SNAI2, STRN, RDH8, ARL6IP4, IL36G, KDM5D, NXPH1, CCDC50, SON, SUPT16H,
TIMM10, TBX22, LINC00207, MEST, HNRNPH3, INTS1, SLC41A1, FASN, MLH3, PTP4A3, ARL6IP1, SLC25A28, SUOX, ERP29, TRAV38-2DV8, MCOLN2, MRFAP1, HOXC13, CDK13, ZHX1, FCRLB, IGSF3, STUB1, MIR27B, SNX1,
NCAPH2, LGALS7B, MRPL13, DOCK11, ZNF143, DENR, TRIM27, APEX2, EEF1A2, BTAF1, SNX3, VEGFB, CCDC112, FANCM, C8G, MAP6D1, UGT2B11, TRDMT1, AIFM3, NOC2L, DNAH14, DNAH12, ERLIN2, EIF3CL, AKAP8L,
SCN8A, USP42, GPR107, DMAP1, NUTF2, CLK1, AP1AR, WNT3, TRPV6, OARD1, UVRAG, ALDH8A1, RUFY1, PPP2R5E, INF2, PROK1, PIGF, CDC42EP3, INSIG2, SPRY3, GIT1, ABCB11, ATG12, ATG9B, GPR63,
TMEM14C, NKX2-2, B3GNT1, PRPF19, TMEM131L, PRPF31, ALDH18A1, RTKN, SYT14, TNIP2, FLVCR1, SYCP3, SETMAR, FRMD3, HLA-DQB2, SMS, PTTG1, CTNNBL1, TDP1, UGT2B10, PTGFR, PRDX4, CDK20, EGFL8, MORN2,
BTC, PTPRZ1, RRAD, ORM2, GMEB1, ALG10, PRDM16, DPP10, SLCO1A2, LIF, ALDH3B2, NMI, VPS52, LTBP2, NXPE2, FAM53C, USP32, TRBV5-4, ITPR2, STARD4, UGT2B15, ARHGEF5, PHC1, ANGPTL4, SUMF2,
DZIP1, RS1, RPS15A, MMGT1, UBA2, CACNA1B, SEL1L, MAP2K6, TTL, ACTR3B, EIF3I, QSOX1, XRN2, IGSF1, GON4L, ABHD14A, ELOB, RAB30, HIC2, OPCML, RBFOX2, KCNG2, PAXIP1, TSC22D1, UBE2T,
RGS14, MLLT11, DNAH5, SMC5, SRXN1, PTGES2, BRWD1, ARID4A, CTR9, CLEC1A, TMEM245, MMP17, UXS1, LRP1B, AP2B1, MAFG, GRAMD1B, CDK12, CFAP70, NDUFV2, PDIA6, ADD3, OSGIN2, CRB1, AKT1S1,
ITGA9, ST8SIA1, MGAT4B, CALCOCO2, GRIN2B, PTPRF, PHKG1, MIR100, INSIG1, RAB3B, SERPINI2, VPS36, A4GALT, ATP5MF, TECR, CSDC2, PEF1, GRM5, DMXL2, NKX6-1, SLC2A14, PLCB1, VPS29, ZFYVE19, SLC9A9,
JAGN1, HOXA11, ECHS1, VPS13B, CARD8, IGF2BP1, ZNF335, PSG6, POMGNT1, RECQL5, BORCS5, LOH12CR2, FANCI, RNF26, SH2D1B, ST6GALNAC5, CTRC, MRPS31, TRAPPC10, SGO2, CCS, WDR35, DSCAM, PHLDA3, SLC5A3,
LIPA, CSGALNACT2, ZNF85, SKIC2, MAGOH, C9orf72, COX17, EPC2, TMPRSS11D, CDCA3, TMEM102, UBE2J1, COQ8A, LRRC25, SYNE2, NLRP6, SAMSN1, HERC4, KIF22, GSTO1, SETX, SGO1, SPINK5, DNAJC7, RPS3,
RPL37A, TNKS2, NUDCD2, MARCHF8, PUDP, MGAT4A, WDR26, GPR85, COPE, ABCC5, MYL12A, GK5, CALB1, TFPI2, DNAH9, SLC7A11, MLKL, MAGOHB, CTU2, HNRNPA0, ELP6, DSTN, RBM12, CRYGC, ZFP91
